Organism: Mus musculus
Source: TFLink, small-scale evidence

Targets (7):
- Tert (telomerase reverse transcriptase): inferred by curator [TRRUST]; PMID 29087512, 21300782
- Barx1 (BarH-like homeobox 1): inferred by curator [TRRUST]; PMID 29087512, 18082678
- Lhb (luteinizing hormone beta): inferred by curator [TRRUST]; PMID 22865884, 29087512
- Tbx4 (T-box 4): inferred by curator [TRRUST]; PMID 10049363, 29087512
- Litaf (LPS-induced TN factor): inferred by curator [TRRUST]; PMID 29087512, 18082678
- Fshb (follicle stimulating hormone beta): inferred by curator [TRRUST]; PMID 18339718, 29087512
- Tbx1 (T-box 1): inferred by curator [TRRUST]; PMID 29087512, 18082678

Transcription factor: Pitx1 (paired-like homeodomain transcription factor 1)
